# pulmonary emphysema

Organism: Mus musculus
Source: Alliance of Genome Resources disease annotations
Evidence codes: IEA electronic annotation; TAS traceable author statement

A chronic obstructive pulmonary disease that is characterized by permanent enlargement of air spaces distal to the terminal bronchioles and the destruction of the alveolar walls.

Associated genes (62):
- Alb (albumin): marker via orthology, IEA based on ALB (Hsa)
- Bloc1s6 (biogenesis of lysosomal organelles complex-1, subunit 6, pallidin): implicated, TAS (Bloc1s6<pa>) PMID:8441253
- Ccl11 (C-C motif chemokine ligand 11): marker via orthology, IEA based on CCL11 (Hsa)
- Ccl12 (C-C motif chemokine ligand 12): marker via orthology, IEA based on CCL2 (Hsa)
- Ccl2 (C-C motif chemokine ligand 2): marker via orthology, IEA based on CCL2 (Hsa)
- Ccr5 (C-C motif chemokine receptor 5): marker via orthology, IEA based on CCR5 (Hsa)
- Clptm1l (CLPTM1-like): implicated via orthology, IEA based on CLPTM1L (Hsa)
- Csf3 (colony stimulating factor 3 (granulocyte)): implicated via orthology, IEA based on CSF3 (Hsa)
- Cst3 (cystatin C): marker via orthology, IEA based on CST3 (Hsa)
- Ctss (cathepsin S): marker via orthology, IEA based on CTSS (Hsa)
- Cxcl10 (C-X-C motif chemokine ligand 10): marker via orthology, IEA based on CXCL10 (Hsa)
- Cxcl9 (C-X-C motif chemokine ligand 9): marker via orthology, IEA based on CXCL9 (Hsa)
- Cxcr3 (C-X-C motif chemokine receptor 3): marker via orthology, IEA based on CXCR3 (Hsa)
- Ednra (endothelin receptor type A): implicated via orthology, IEA based on Ednra (Rno)
- Egr1 (early growth response 1): marker via orthology, IEA based on EGR1 (Hsa)
- Elane (elastase, neutrophil expressed): implicated via orthology, IEA based on Elane (Rno)
- Ephx1 (epoxide hydrolase 1, microsomal): implicated via orthology, IEA based on EPHX1 (Hsa)
- Fga (fibrinogen alpha chain): marker via orthology, IEA based on Fga (Rno)
- Fstl1 (follistatin-like 1): implicated, TAS (Fstl1<tm1Ajn>) PMID:31834999
- Fut8 (fucosyltransferase 8): implicated, TAS (Fut8<tm1Nta>) PMID:16236725
- Gclc (glutamate-cysteine ligase, catalytic subunit): implicated via orthology, IEA based on Gclc (Rno)
- Gstm1 (glutathione S-transferase, mu 1): implicated via orthology, IEA based on GSTM1 (Hsa)
- Gstm2 (glutathione S-transferase, mu 2): implicated via orthology, IEA based on GSTM1 (Hsa)
- Gstm3 (glutathione S-transferase, mu 3): implicated via orthology, IEA based on GSTM1 (Hsa)
- Gstm5 (glutathione S-transferase, mu 5): marker via orthology, IEA based on GSTM3 (Hsa)
- Gstm6 (glutathione S-transferase, mu 6): implicated via orthology, IEA based on GSTM1 (Hsa)
- Gstp1 (glutathione S-transferase, pi 1): implicated via orthology, IEA based on GSTP1 (Hsa)
- Gstp2 (glutathione S-transferase, pi 2): implicated via orthology, IEA based on GSTP1 (Hsa)
- Gstp3 (glutathione S-transferase pi 3): implicated via orthology, IEA based on GSTP1 (Hsa)
- Hdac2 (histone deacetylase 2): marker via orthology, IEA based on Hdac2 (Rno)
- Hmox1 (heme oxygenase 1): implicated via orthology, IEA based on HMOX1 (Hsa)
- Il18 (interleukin 18): marker via orthology, IEA based on Il18 (Rno)
- Ins1 (insulin I): implicated via orthology, IEA based on INS (Hsa)
- Ins2 (insulin II): implicated via orthology, IEA based on INS (Hsa)
- Itgb6 (integrin beta 6): implicated, TAS (Itgb6<tm1Des>) PMID:12634787
- Jun (Jun proto-oncogene, AP-1 transcription factor subunit): implicated, TAS (Jun<tm4Wag>) PMID:22265050
- Keap1 (kelch-like ECH-associated protein 1): marker via orthology, IEA based on KEAP1 (Hsa)
- Kl (klotho): implicated, TAS (Kl<kl>) PMID:9363890
- Mmp1a (matrix metallopeptidase 1a (interstitial collagenase)): implicated via orthology, IEA based on MMP1 (Hsa)
- Mmp1b (matrix metallopeptidase 1b (interstitial collagenase)): implicated via orthology, IEA based on MMP1 (Hsa)
- Mmp2 (matrix metallopeptidase 2): marker via orthology, IEA based on Mmp2 (Rno)
- Mmp9 (matrix metallopeptidase 9): marker via orthology, IEA based on MMP9 (Hsa), Mmp9 (Rno) | implicated via orthology, IEA based on MMP9 (Hsa)
- Mus81 (MUS81 structure-specific endonuclease subunit): implicated, TAS (Mus81<tm1Esse>) PMID:25255451
- Nfe2l2 (nuclear factor, erythroid derived 2, like 2): marker via orthology, IEA based on NFE2L2 (Hsa)
- Nfkbia (nuclear factor of kappa light polypeptide gene enhancer in B cells inhibitor, alpha): implicated via orthology, IEA based on Nfkbia (Rno)
- Nos2 (nitric oxide synthase 2, inducible): marker via orthology, IEA based on Nos2 (Rno)
- Nqo1 (NAD(P)H dehydrogenase, quinone 1): marker via orthology, IEA based on NQO1 (Hsa)
- Plagl2 (pleiomorphic adenoma gene-like 2): implicated via orthology, IEA based on PLAGL2 (Hsa)
- Ptgs2 (prostaglandin-endoperoxide synthase 2): implicated via orthology, IEA based on Ptgs2 (Rno)
- Ptma (prothymosin alpha): implicated, TAS (Tg(Actb-Ptma)T12Clwu) PMID:23695700
- Serpina1: implicated, TAS (Serpina1<em1Chmu>) PMID:29453277; TAS (Serpina1<em2Chmu>) PMID:29453277; TAS (Serpina1<em#Chmu>) PMID:29453277; 1 more
- Serpina1a (serine (or cysteine) peptidase inhibitor, clade A, member 1A): implicated via orthology, IEA based on SERPINA1 (Hsa)
- Serpina1b (serine (or cysteine) preptidase inhibitor, clade A, member 1B): implicated via orthology, IEA based on SERPINA1 (Hsa)
- Serpina1c (serine (or cysteine) peptidase inhibitor, clade A, member 1C): implicated via orthology, IEA based on SERPINA1 (Hsa)
- Serpina1d (serine (or cysteine) peptidase inhibitor, clade A, member 1D): implicated via orthology, IEA based on SERPINA1 (Hsa)
- Serpina1e (serine (or cysteine) peptidase inhibitor, clade A, member 1E): implicated via orthology, IEA based on SERPINA1 (Hsa)
- Sftpc (surfactant associated protein C): implicated via orthology, IEA based on SFTPC (Hsa)
- Smo (smoothened, frizzled class receptor): implicated, TAS (Gt(ROSA)26Sor<tm1(Smo/EYFP)Amc>) PMID:29999500
- Smpd3 (sphingomyelin phosphodiesterase 3, neutral): marker via orthology, IEA based on SMPD3 (Hsa)
- Spink5 (serine peptidase inhibitor, Kazal type 5): marker via orthology, IEA based on SPINK5 (Hsa)
- Tgfb1 (transforming growth factor, beta 1): implicated via orthology, IEA based on TGFB1 (Hsa)
- Tlr4 (toll-like receptor 4): implicated, TAS (Tlr4<tm1Aki>) PMID:17053835

Identifier: DOID:9675
Synonyms: Centriacinar Emphysema; centriacinar emphysemas; Centrilobular Emphysema; centrilobular emphysemas; Focal Emphysema; focal emphysemas
Parent terms: is a chronic obstructive pulmonary disease; is a Emphysema
